# N-acetylglutamate synthase deficiency

Organism: Homo sapiens
Source: DISEASES (Jensen lab), knowledge channel; confidence from 1 to 5

A urea cycle disorder characterized by accumulation of ammonia in the blood that has material basis in homozygous or compound heterozygous mutation in the NAGS gene on chromosome 17q21.31.

Genes annotated directly (1):
- NAGS (N-acetylglutamate synthase): confidence 5, MedlinePlus

Identifier: DOID:0112258
Synonyms: hyperammonemia due to N-acetylglutamate synthase deficiency; hyperammonemia due to N-acetylglutamate synthetase deficiency; N-Acetyl Glutamate Synthetase Deficiency; N-acetylglutamate synthetase deficiency; NAGSD; NAGS deficiency
Parent terms: is a autosomal recessive disease; is a urea cycle disorder
